# fimbriae iModulon

Organism: Escherichia coli K-12 MG1655
Source: iModulonDB, dataset precise278
Method: independent component analysis of an RNA expression compendium
Expression variance explained: 0.00%

Member genes:
- thrA (b0002): fused aspartate kinase/homoserine dehydrogenase 1 [Amino acid transport and metabolism]
- fimA (b4314): type 1 fimbriae major subunit [Cell motility]
- fimI (b4315): putative fimbrial protein FimI [Cell motility]
- fimC (b4316): type 1 fimbriae periplasmic chaperone [Cell motility]
- fimD (b4317): type I fimbriae usher protein [Cell motility]
- fimF (b4318): type 1 fimbriae minor subunit FimF [Cell motility]
- fimG (b4319): type 1 fimbriae minor subunit FimG [Cell motility]
- fimH (b4320): type 1 fimbriae D-mannose specific adhesin [Cell motility]

Function: Fimbriae assembly
Category: Biological Enrichment
